Organism: Danio rerio
Source: ZFIN single-gene phenotypes, by affected structure or process
Aspect: biological process

Genes whose perturbation gives this phenotype (1):
- spi1b (Spi-1 proto-oncogene b): (decreased occurrence) AB + MO1-spi1b ZDB-PUB-130402-15

Further genes annotated to more specific terms (5):
- jmjd6 (jumonji domain containing 6, arginine demethylase and lysine hydroxylase)
- yy1a (YY1 transcription factor a)
- ywhaba (tyrosine 3-monooxygenase/tryptophan 5-monooxygenase activation protein, beta polypeptide a)
- vps39 (VPS39 subunit of HOPS complex)
- atp6v0a1a (ATPase H+ transporting V0 subunit a1a)

Phenotype: phagocytosis
A vesicle-mediated transport process that results in the engulfment of external particulate material by phagocytes and their delivery to the lysosome. The particles are initially contained within phagocytic vacuoles (phagosomes), which then fuse with primary lysosomes to effect digestion of the particles.
Identifier: GO:0006909
Parent terms: is a endocytosis
Child terms with annotated genes: phagolysosome assembly (2); phagocytosis, engulfment (2); apoptotic cell clearance (2)
